Set: NCI-N87
Species: Homo sapiens
Database: Harmonizome dataset Sanger Dependency Map Cancer Cell Line Proteomics
Link: https://cellmodelpassports.sanger.ac.uk/passports/SIDM01147
Set type: cell line
Association: gene-cell line associations by differential expression of genes across cell lines
Measurement: protein expression by mass spectrometry

Higher abundance (100):
- CHMP4C (charged multivesicular body protein 4C)
- ASB6 (ankyrin repeat and SOCS box containing 6)
- ARL15 (ARF like GTPase 15)
- NAPG (NSF attachment protein gamma)
- A2ML1 (alpha-2-macroglobulin like 1)
- KAT8 (lysine acetyltransferase 8)
- BST2 (bone marrow stromal cell antigen 2)
- CISD2 (CDGSH iron sulfur domain 2)
- ECHS1 (enoyl-CoA hydratase, short chain 1)
- PPP3CC (protein phosphatase 3 catalytic subunit gamma)
- TRMT10C (tRNA methyltransferase 10C, mitochondrial RNase P subunit)
- DECR1 (2,4-dienoyl-CoA reductase 1)
- MRPL57 (mitochondrial ribosomal protein L57)
- SLTM (SAFB like transcription modulator)
- MAOA (monoamine oxidase A)
- CCDC81 (coiled-coil domain containing 81)
- SLC12A2 (solute carrier family 12 member 2)
- RPL7 (ribosomal protein L7)
- RSL1D1 (ribosomal L1 domain containing 1)
- DNAJB4 (DnaJ heat shock protein family (Hsp40) member B4)
- EFNB1 (ephrin B1)
- DDX60 (DExD/H-box helicase 60)
- EPHX1 (epoxide hydrolase 1)
- RPL18 (ribosomal protein L18)
- PRIM2 (DNA primase subunit 2)
- SRSF6 (serine and arginine rich splicing factor 6)
- POP7 (POP7 ribonuclease P/MRP subunit)
- TMEM126B (transmembrane protein 126B)
- CD9 (CD9 molecule)
- MYH14 (myosin heavy chain 14)
- SLC1A5 (solute carrier family 1 member 5)
- ARHGEF11 (Rho guanine nucleotide exchange factor 11)
- ERBB2 (erb-b2 receptor tyrosine kinase 2)
- ECHDC1 (ethylmalonyl-CoA decarboxylase 1)
- PARVB (parvin beta)
- SLC2A1 (solute carrier family 2 member 1)
- NOVA1 (NOVA alternative splicing regulator 1)
- SULT2B1 (sulfotransferase family 2B member 1)
- TMEM59 (transmembrane protein 59)
- BAIAP2 (BAR/IMD domain containing adaptor protein 2)
- GRB7 (growth factor receptor bound protein 7)
- CDK12 (cyclin dependent kinase 12)
- SURF6 (surfeit 6)
- SCUBE1 (signal peptide, CUB domain and EGF like domain containing 1)
- ADAM10 (ADAM metallopeptidase domain 10)
- MTHFS (methenyltetrahydrofolate synthetase)
- FHOD1 (formin homology 2 domain containing 1)
- EPS8L1 (EPS8 signaling adaptor L1)
- MGST2 (microsomal glutathione S-transferase 2)
- ABLIM1 (actin binding LIM protein 1)
- FAM120C (family with sequence similarity 120 member C)
- SNX18 (sorting nexin 18)
- HNRNPUL1 (heterogeneous nuclear ribonucleoprotein U like 1)
- SPTBN2 (spectrin beta, non-erythrocytic 2)
- FMNL1 (formin like 1)
- MTRF1L (mitochondrial translation release factor 1 like)
- PHF10 (PHD finger protein 10)
- IPO11 (importin 11)
- OLFM4 (olfactomedin 4)
- IFT88 (intraflagellar transport 88)
- COL12A1 (collagen type XII alpha 1 chain)
- ADAM17 (ADAM metallopeptidase domain 17)
- RAB35 (RAB35, member RAS oncogene family)
- SLAIN2 (SLAIN family member 2)
- ATL2 (atlastin GTPase 2)
- CWC25 (CWC25 spliceosome associated protein)
- SMAP1 (small ArfGAP 1)
- SGPL1 (sphingosine-1-phosphate lyase 1)
- FAHD1 (FAH domain containing oxaloacetate decarboxylase 1)
- PCDH1 (protocadherin 1)
- HSPE1 (heat shock protein family E (Hsp10) member 1)
- KRT23 (keratin 23)
- KRT10 (keratin 10)
- CDC6 (cell division cycle 6)
- TIMP1 (TIMP metallopeptidase inhibitor 1)
- DRG2 (developmentally regulated GTP binding protein 2)
- RDH13 (retinol dehydrogenase 13)
- KRT17 (keratin 17)
- PURA (purine rich element binding protein A)
- GBA1 (glucosylceramidase beta 1)
- LGALS3BP (galectin 3 binding protein)
- MSLN (mesothelin)
- IGFBP6 (insulin like growth factor binding protein 6)
- SCEL (sciellin)
- ISG15 (ISG15 ubiquitin like modifier)
- PSAP (prosaposin)
- NUCLEOLIN (nucleolin multifunctional protein)
- MIPEP (mitochondrial intermediate peptidase)
- WDR37 (WD repeat domain 37)
- OGFOD1 (2-oxoglutarate and iron dependent oxygenase domain containing 1)
- PRKAR2B (protein kinase cAMP-dependent type II regulatory subunit beta)
- EIF2AK2 (eukaryotic translation initiation factor 2 alpha kinase 2)
- PPP3CA (protein phosphatase 3 catalytic subunit alpha)
- EPB41L1 (erythrocyte membrane protein band 4.1 like 1)
- PNPT1 (polyribonucleotide nucleotidyltransferase 1)
- POU6F2 (POU class 6 homeobox 2)
- MRPS11 (mitochondrial ribosomal protein S11)
- SCIN (scinderin)
- MIEN1 (migration and invasion enhancer 1)
- RPL6 (ribosomal protein L6)

Lower abundance (97):
PRKAB1, GDF15, CALD1, NMNAT1, CADPS, TADA3, FBP1, TJAP1, SRD5A3, FNBP4, KIAA1143, CPS1, CDC26, FAM168A, CYBA, POC1B, SVIL, RHOXF1, FXR2, GNL3L, DYNC1LI1, MYO19, COG6, STARD9, GINS3,
RNH1, CENPV, BSPRY, SLC12A9, NCOA7, ATF7, MMS19, CUTC, EXOC4, PIGO, PHC3, CLIC4, OSBPL9, KHDRBS3, CHST14, XPO4, POLR2D, RAB2B, COPS5, SAAL1, TMUB1, THOP1, PCNT, PFAS, NUP93,
PKNOX1, GRPEL2, NECAP2, BIN2, GGT7, RFT1, OSBPL2, AP1G2, ENAH, MAD1L1, CUEDC2, GBF1, HAUS4, PEX1, DEF6, EEF2K, BRCA2, ACTR5, TTC17, KRT15, NBAS, HIF1AN, VPS11, CEP170, MMP27,
ANKRD44, TUBB, TTC9C, DDHD2, MINK1, FKRP, SFT2D3, LAMB1, GINS4, POMK, ELOF1, STRN3, RDH10, UBE2V2, MXRA7, EIF4G2, FLG, DAAM1, DLGAP5, ALK, NUP133, CTBP1
